# renal glycosuria

Organism: Xenopus tropicalis
Source: Alliance of Genome Resources disease annotations
Evidence codes: IEA electronic annotation

A renal tubular transport disease characterized by decreased renal tubular resorption of glucose from the urine in the absence of hyperglycemia and other signs of tubular dysfunction.

Associated genes (2):
- slc5a2 (solute carrier family 5 (sodium/glucose cotransporter), member 2): implicated via orthology, IEA based on SLC5A2 (Hsa)
- hnrnph1 (heterogeneous nuclear ribonucleoprotein H1): implicated via orthology, IEA based on Hnrnpf (Mmu)

Further genes annotated to more specific terms (1):
- slc16a12 (solute carrier family 16 member 12)

Identifier: DOID:9432
Synonyms: GLYS; GLYS1; renal diabetes; renal glucosuria
Parent terms: is a renal tubular transport disease; is a Glycosuria
Child terms with annotated genes: cataract 47 (1); familial renal glucosuria (1)
